Organism: Sus scrofa
Source: Gene Ontology annotations
Aspect: molecular function
Evidence codes: IBA biological aspect of ancestor; IEA electronic annotation; ISS sequence or structural similarity

Genes annotated directly (3):
- SGMS2 (sphingomyelin synthase 2): enables, IBA; IEA
- SGMS1 (sphingomyelin synthase 1): enables, ISS; IBA; IEA
- SAMD8 (sterile alpha motif domain containing 8): enables, IBA; IEA

GO term: ceramide phosphoethanolamine synthase activity
Catalysis of the reaction: an N-acyl-sphingoid base + CDP-ethanolamine = an N-acyl-sphingoid 1-phosphoethanolamine + CMP + H+.
Identifier: GO:0002950
Parent terms: is a phosphotransferase activity, for other substituted phosphate groups
